Organism: Mus musculus
Source: MSigDB 2026.2.Mm, Mammalian Phenotype Ontology

Members (485):
2300002M23Rik 4921536K21Rik 4930591A17Rik A430005L14Rik Aars1 Abcd3 Abhd16a Acacb Acbd5 Acvr1c Adamts1 Adcy3 Adgra1 Adpgk Adprs Aebp1 Afap1l2 Agl Agpat2 Agrp Agt Ahnak Akap9 Akt1 Aktip
Alpl Amacr Amer1 Angptl2 Angptl4 Angptl8 Ankrd9 Ap1s2 Ap4e1 Aqp1 Arid4b Arpc2 Arsj Asb2 Aspa Atp5if1 Atp6v0a1 Atp8b1 Atrn Bckdk Bcl2l11 Bhmt Bmal1 Bscl2 Bub1b
C3 C9orf72 Cabp1 Cacna2d2 Camkk2 Camkmt Cand2 Cav1 Cbl Cbx6 Ccdc122 Ccnd2 Ccny Cd14 Cd300lg Cdh23 Cep112 Cep128 Cers6 Cfap161 Chad Chd7 Chn1 Chst10 Chsy3
Cibar1 Cideb Cidec Cisd2 Ckb Clcnka Clcnkb Clec3a Clic5 Cln6 Clpp Cmtr2 Cnot7 Cnr1 Col1a1 Col1a2 Col4a5 Copb2 Cox7a2 Cpap Crhr2 Crtc3 Crybg1 Csmd3 Ctdspl2
Cux1 Cyb5d1 Cyb5r4 Cybc1 Cygb Cyp11b1 Cyp27b1 D630045J12Rik Dazap1 Dbn1 Dclk2 Dcun1d3 Ddx51 Dennd5b Dguok Dipk1a Dlg4 Dlgap4 Dll1 Dmd Dnase1l2 Dock9 Dsg3 Duoxa2 Dus2
Dusp1 Dync1i2 Dynlrb2 E2f1 Edem1 Efemp1 Efr3b Ehf Eif2ak1 Eif4ebp1 Eif4h Eif6 Elmod1 Elp1 Emx1 Enam Entpd6 Epb41l1 Eps15l1 Erap1 Ercc2 Erlec1 Esco1 Exoc3 Fads1
Fam120a Fam163a Fam20a Fbxw10 Fech Fmo3 Foxj3 Fto G0s2 Gabra2 Galnt18 Gamt Gas2l2 Gatm Gcgr Gda Gdap2 Ghsr Gip Gkn2 Glp1r Gna14 Gnas Gngt2 Gnl2
Gpat3 Gpld1 Gpr22 Gpr55 Gpr65 Gpr82 Grik1 Grm5 Gsk3a Gtf2ird1 Gulp1 Gxylt2 Hadh Hat1 Hbs1l Hexb Hgsnat Hook3 Hrh1 Hs3st3a1 Hsd17b1 Hspbap1 Htr1b Htr6 Htra2
Ide Idua Ifrd2 Igf2bp2 Il12rb1 Ino80d Insr Iqcb1 Irs1 Itch Ivl Izumo1r Jmjd4 Kansl1 Kazn Kcne1 Kctd7 Khsrp Klf15 Klf3 Kmt2e Kmt5b Krtap17-1 Ldha Leprot
Lgi1 Lin28a Lingo2 Lman2 Lmln Lmna Lmod3 Lncenc1 Lnpep Lpar1 Lrig1 Lrrn3 Lst1 Ltbp1 Ly86 Map2k2 Mapk8 Mark3 Mark4 Mboat4 Mc2r Mchr1 Mcm2 Mep1a Mettl24
Mfsd2a Mgme1 Micu3 Mid1 Miga2 Mir129-2 Mir378a Mlx Mmaa Mpzl3 Mras Mstn Mturn Myl3 Myo6 Naa10 Nadk Natd1 Nbas Ncoa1 Ncoa3 Ncoa6 Ncor1 Neb Neurl4
Nhp2 Nmur2 Nox3 Npepps Npr3 Nptn Npy6r Nr1d1 Nr1h4 Nr2e1 Nrxn1 Nsun2 Nts Nudt6 Nup62 Nutm1 Ogdh Opa1 Opa3 Or4m1 Orc1 Osbpl3 Ostm1 P3h1 Pbx3
Pcdh18 Pcif1 Pde1a Pdzd8 Peli3 Pex3 Pfas Pfkm Pfn1 Pgf Phex Phf2 Phf20 Phf20l1 Phip Pik3c2a Pip4k2b Pitx3 Plau Plb1 Plcb4 Plekhm1 Plin1 Plin2 Pmel
Polb Polg Popdc1 Ppa1 Pparg Prdm10 Prdm4 Prep Prkce Psip1 Pstpip2 Pthlh Ptpn11 Ptpn2 Ptprd Pum2 Pycr2 Pyy Rab6b Rad18 Rad23b Rapgef3 Rarb Rasgrf1 Rbm38
Rcan1 Reep1 Rep15 Rgs5 Rhobtb3 Rimklb Rln3 Rnf10 Rnf43 Ror2 Rps2 Rrbp1 Rreb1 Rrm2b Rspo1 Runx3 Rusc1 Rxfp4 Ryr1 Safb2 Sag Samd4 Scarb2 Scp2 Sec23a
Sec24a Sec61a1 Secisbp2l Setd1a Sfrp1 Sgms1 Sgsh Shisa7 Sik1 Sik3 Sirt6 Slc12a2 Slc13a5 Slc24a3 Slc25a21 Slc25a25 Slc25a30 Slc29a1 Slc29a3 Slc2a4 Slc2a6 Slc38a10 Slc3a1 Slc51b Slc52a2
Slc5a2 Slc5a7 Slc6a19 Slurp1 Smad2 Smc3 Smc6 Smdt1 Snap47 Socs3 Sod2 Sox18 Sox21 Sox8 Sox9 Sptb Sra1 Ssbp2 Ssh2 St18 Stag1 Stard13 Stat5b Stk32c Stmn2
Sufu Supt7l Susd6 Syne2 Tars3 Tat Tbc1d1 Tcf7l2 Tenm4 Tex261 Tfap4 Tgfb1 Thra Tial1 Timm50 Tmem248 Tmem260 Tmem72 Tmprss15 Tmtc2 Tmub1 Tnik Tnk1 Tnks Tnni2
Tpgs1 Trafd1 Trex1 Trim29 Trim39 Trim66 Trp73 Tspoap1 Ttbk1 Twist2 Ubr1 Uchl1 Ufl1 Umod Unc79 Ush1c Usp15 Usp31 Usp33 Vgf Vil1 Vipr2 Vnn3 Vsig4 Whrn
Wnt10a Xdh Ydjc Zbtb16 Zfand5 Zfp467 Zfp52 Zhx3 Zmynd8 Znfx1

Gene set: MP_DECREASED_TOTAL_BODY_FAT_AMOUNT
less than the normal total amount of connective tissue composed of fat cells within the entire body
Exact source: MP:0010025
